Organism: Canis lupus familiaris
Source: Gene Ontology annotations
Aspect: biological process
Evidence codes: IEA electronic annotation

Genes annotated directly: involved in, IEA (5):
RAD50, RBBP8, SAMHD1, EXO1, MRE11

GO term: DNA strand resection involved in replication fork processing
The 5' to 3' exonucleolytic resection of DNA at the site of a stalled replication fork that contributes to replication fork processing.
Identifier: GO:0110025
Parent terms: is a DNA metabolic process; part of replication fork processing
